Thin corpus callosum
Homo sapiens, Human Phenotype Ontology gene annotations

An abnormally thin corpus callous, due to atrophy, hypoplasia or agenesis. This term is intended to be used in situations where it is not known if thinning of the corpus callosum (for instance, as visualized by magnetic resonance tomography) is due to abnormal development (e.g. a leukodystrophy) or atrophy following normal development (e.g. neurodegeneration).

Identifier: HP:0033725
Synonyms: Small corpus callosum; Thinning of the corpus callosum
Parent terms: is a Abnormal corpus callosum morphology
Child terms with annotated genes: Aplasia/Hypoplasia of the corpus callosum (794); Corpus callosum atrophy (32); Posterior atrophy of corpus callosum (1)
Further genes annotated only to more specific terms: 734

Genes with this phenotype in their diseases (186):
- DVL1: autosomal dominant Robinow syndrome 2 (OMIM:616331, 1/1)
- UBE3C: neurodevelopmental disorder with absent speech and movement and behavioral abnormalities (OMIM:620270, 1/3)
- GRIK2 (glutamate ionotropic receptor kainate type subunit 2): neurodevelopmental disorder with impaired language and ataxia and with or without seizures (OMIM:619580, 2/11)
- SV2A (synaptic vesicle glycoprotein 2A): developmental and epileptic encephalopathy 113 (OMIM:620772, 2/2)
- KDM2B: neurodevelopmental disorder with congenital cardiac defects and variable renal and ocular abnormalities (OMIM:621474, 1/5)
- SLC4A10: neurodevelopmental disorder with hypotonia and characteristic brain abnormalities (OMIM:620746, 3/7)
- PLP1: Pelizaeus-Merzbacher spectrum disorder (OMIM:312080, 1/1)
- CARS2 (cysteinyl-tRNA synthetase 2, mitochondrial): combined oxidative phosphorylation defect type 27 (OMIM:616672, 1/1)
- KCNT2: developmental and epileptic encephalopathy, 57 (OMIM:617771, 1/1)
- FEM1B: neurodevelopmental disorder with behavioral, ear, and skeletal abnormalities (OMIM:621263, 2/3)
- GTPBP2: Jaberi-Elahi syndrome (OMIM:617988, 11/11)
- BORCS8: neurodegeneration, infantile-onset, with optic atrophy and brain abnormalities (OMIM:620987, 5/5)
- GET4 (guided entry of tail-anchored proteins factor 4): congenital disorder of glycosylation, type IIy (OMIM:620200, 1/1)
- ADCY5: neurodevelopmental disorder with hyperkinetic movements and dyskinesia (OMIM:619651, 3/3)
- CNTNAP2: cortical dysplasia-focal epilepsy syndrome (OMIM:610042, 4/38)
- NFIB: macrocephaly, acquired, with impaired intellectual development (OMIM:618286, 2/11)
- RPS6KC1: neurodevelopmental disorder with spasticity, thin corpus callosum, and decreased brain white matter (OMIM:621460, 3/5)
- SUPT16H: neurodevelopmental disorder with dysmorphic facies and thin corpus callosum (OMIM:619480, 2/5)
- AHDC1: AHDC1-related intellectual disability - obstructive sleep apnea - mild dysmorphism syndrome (OMIM:615829, 12/17)
- LYRM7: mitochondrial complex III deficiency nuclear type 8 (OMIM:615838, 1/1)
- HDAC4 (histone deacetylase 4): neurodevelopmental disorder with central hypotonia and dysmorphic facies (OMIM:619797, 1/6)
- KIF2A: complex cortical dysplasia with other brain malformations 3 (OMIM:615411, 2/2)
- FAAP100: Fanconi anemia complementation group X (OMIM:621258, 1/3)
- KLHL20: neurodevelopmental disorder with early-onset seizures, facial dysmorphism, and behavioral abnormalities (OMIM:621390, 1/1)
- ARID2: Coffin-Siris syndrome 6 (OMIM:617808, 1/1)
- ATP11A: leukodystrophy, hypomyelinating, 24 (OMIM:619851, 1/1)
- OTUD7A: neurodevelopmental disorder with hypotonia and seizures (OMIM:620790, 1/2)
- MSL2: Karayol-Borroto-Haghshenas neurodevelopmental syndrome (OMIM:620985, 1/1)
- RBSN: congenital myelofibrosis with anemia, neutropenia, developmental delay, and ocular abnormalities (OMIM:620939, 2/2)
- NRCAM: neurodevelopmental disorder with neuromuscular and skeletal abnormalities (OMIM:619833, 2/9)
- COQ4: neonatal encephalomyopathy-cardiomyopathy-respiratory distress syndrome (OMIM:616276, 8/12)
- GOLGA2: developmental delay with hypotonia, myopathy, and brain abnormalities (OMIM:620240, 3/3)
- SPG21: mast syndrome (OMIM:248900, 3/3)
- BRAT1 (BRCA1 associated ATM activator 1): neonatal-onset encephalopathy with rigidity and seizures (OMIM:614498, 1/2)
- NSD1: Sotos syndrome (OMIM:117550, 1/1)
- TSEN15: pontocerebellar hypoplasia, type 2F (OMIM:617026, 1/2)
- FBXO28: developmental and epileptic encephalopathy 100 (OMIM:619777, 1/9)
- TMEM147: neurodevelopmental disorder with facial dysmorphism, absent language, and pseudo-pelger-huet anomaly (OMIM:620075, 10/18)
- SLC1A4: spastic tetraplegia-thin corpus callosum-progressive postnatal microcephaly syndrome (OMIM:616657, 2/2)
- MACF1 (microtubule actin crosslinking factor 1): Posterior-predominant lissencephaly-broad flat pons and medulla-midline crossing defects syndrome (ORPHA:572013, frequent)
- HHAT: chondrodysplasia-pseudohermaphroditism syndrome (OMIM:600092, 1/2)
- PGAP3: hyperphosphatasia with impaired intellectual development syndrome 4 (OMIM:615716, 1/5)
- NKX6-2: spastic ataxia 8, autosomal recessive, with hypomyelinating leukodystrophy (OMIM:617560, 6/14)
- SYT2: myasthenic syndrome, congenital, 7B, presynaptic, autosomal recessive (OMIM:619461, 2/7)
- EXOSC9: Pontocerebellar hypoplasia type 1 (ORPHA:2254, occasional)
- GLI2: holoprosencephaly 9 (OMIM:610829, 1/4)
- GCSH: multiple mitochondrial dysfunctions syndrome 7 (OMIM:620423, 1/1)
- NOTCH3: autosomal recessive cerebral arteriopathy with subcortical infarcts and leukoencephalopathy 1 (OMIM:621295, 3/3)
- POLR3B: leukodystrophy, hypomyelinating, 8, with or without oligodontia and/or hypogonadotropic hypogonadism (OMIM:614381, 4/4)
- DYRK1A: DYRK1A-related intellectual disability syndrome (OMIM:614104, 1/2)
- GLUL (glutamate-ammonia ligase): developmental and epileptic encephalopathy 116 (OMIM:620806, 5/7)
- UGGT1: Congenital disorder of glycosylation, type IICC (OMIM:621381, 6/9)
- PLAA: neurodevelopmental disorder with progressive microcephaly, spasticity, and brain anomalies (OMIM:617527, 11/12)
- TNR: neurodevelopmental disorder, nonprogressive, with spasticity and transient opisthotonus (OMIM:619653, 1/11)
- CTCF: CTCF-related neurodevelopmental disorder (OMIM:615502, 1/26)
- POLR1A: leukodystrophy, hypomyelinating, 27 (OMIM:620675, 4/4)
- EEFSEC (eukaryotic elongation factor, selenocysteine-tRNA specific): neurodevelopmental disorder with progressive spasticity and brain abnormalities (OMIM:621102, 1/1)
- VPS4A: cerebellar hypoplasia-intellectual disability-congenital microcephaly-dystonia-anemia-growth retardation syndrome (OMIM:619273, 2/6)
- MAST3: developmental and epileptic encephalopathy 108 (OMIM:620115, 3/5)
- GTF3C3: neurodevelopmental disorder with dysmorphic facies, brain anomalies, and seizures (OMIM:621201, 3/3)
- MRAP: glucocorticoid deficiency 2 (OMIM:607398, 1/1)
- PIGL: CHIME syndrome (OMIM:280000, 1/2)
- GON4L: Li-Takada-Miyake syndrome (OMIM:621212, 2/2)
- BCAS3: Hengel-Maroofian-Schols syndrome (OMIM:619641, 13/13)
- COG3: congenital disorder of glycosylation, type IIbb (OMIM:620546, 2/2)
- KDM6B: neurodevelopmental disorder with coarse facies and mild distal skeletal abnormalities (OMIM:618505, 2/2)
- FLNA: heterotopia, periventricular, X-linked dominant (OMIM:300049, 1/1)
- FBXL4: mitochondrial DNA depletion syndrome 13 (OMIM:615471, 13/50)
- MED16 (mediator complex subunit 16): Guillouet-Gordon syndrome (OMIM:621220, 4/21)
- OTX2: syndromic microphthalmia type 5 (OMIM:610125, 1/1)
- SLC35B2: leukodystrophy, hypomyelinating, 26, with chondrodysplasia (OMIM:620269, 1/2)
- WSB2: Luo-Agrawal neurodevelopmental syndrome (OMIM:621552, 1/4)
- RERE: neurodevelopmental disorder with or without anomalies of the brain, eye, or heart (OMIM:616975, 6/8)
- SLITRK2 (SLIT and NTRK like family member 2): intellectual developmental disorder, X-linked 111 (OMIM:301107, 1/6)
- GABRA1: developmental and epileptic encephalopathy, 19 (OMIM:615744, 1/1)
- CAMLG: congenital disorder of glycosylation, type IIz (OMIM:620201, 1/1)
- NAXD: NAD(P)HX dehydratase deficiency (ORPHA:555402, occasional)
- NUDT2: intellectual developmental disorder with or without peripheral neuropathy (OMIM:619844, 1/1)
- CDK10: Al Kaissi syndrome (OMIM:617694, 2/7)
- DNM1: developmental and epileptic encephalopathy, 31B (OMIM:620352, 1/1)
- KAT6B: genitopatellar syndrome (OMIM:606170, 15/19)
- PTBP1: STAD syndrome (OMIM:621495, 1/1)
- TRA2B: Ramond-Elliott neurodevelopmental syndrome (OMIM:621421, 4/11)
- PUM1: neurodevelopmental disorder with motor abnormalities, seizures, and facial dysmorphism (OMIM:620719, 2/2)
- DARS2 (aspartyl-tRNA synthetase 2, mitochondrial): Charcot-Marie-tooth disease axonal type 2LL (OMIM:621485, 1/3)
- ATP1A2: developmental and epileptic encephalopathy 98 (OMIM:619605, 1/6)
- TUBB: complex cortical dysplasia with other brain malformations 6 (OMIM:615771, 1/3)
- IBA57: Multiple mitochondrial dysfunctions syndrome type 3 (ORPHA:363424, frequent)
- TBCB: neurodevelopmental disorder with behavioral abnormalities and childhood-onset spastic paraplegia (OMIM:621382, 3/7)
- POLRMT: combined oxidative phosphorylation deficiency 55 (OMIM:619743, 1/8)
- WDR26: Skraban-Deardorff syndrome (OMIM:617616, 1/15)
- RNU2-2: developmental and epileptic encephalopathy 119 (OMIM:621304, 1/2)
- FA2H: hereditary spastic paraplegia 35 (OMIM:612319, 3/9)
- SMARCC2: Coffin-Siris syndrome 8 (OMIM:618362, 2/12)
- DEPDC5: developmental and epileptic encephalopathy 111 (OMIM:620504, 2/8)
- FDXR: multiple mitochondrial dysfunctions syndrome 9B (OMIM:620887, 1/1)
- FRYL: Pan-Chung-Bellen syndrome (OMIM:621049, 1/14)
- TUBB3 (tubulin beta 3 class III): complex cortical dysplasia with other brain malformations 1 (OMIM:614039, 6/9)
- ATP6V1A: autosomal recessive cutis laxa type 2D (OMIM:617403, 1/3)
- KPNA3: spastic paraplegia 88, autosomal dominant (OMIM:620106, 1/2)
- FLVCR1: neurodevelopmental disorder with microcephaly, absent speech, and hypotonia (OMIM:621060, 1/1)
- ESAM: neurodevelopmental disorder with intracranial hemorrhage, seizures, and spasticity (OMIM:620371, 9/12)
- RBL2: Brunet-Wagner neurodevelopmental syndrome (OMIM:619690, 1/2)
- ELFN1: Dursun-Ozgul neurodevelopmental syndrome (OMIM:621344, 4/7)
- CEP85L: Posterior-predominant lissencephaly-broad flat pons and medulla-midline crossing defects syndrome (ORPHA:572013, frequent)
- DOHH: neurodevelopmental disorder with microcephaly, cerebral atrophy, and visual impairment (OMIM:620066, 4/5)
- PTPMT1: neurodevelopmental disorder with ataxia and brain abnormalities (OMIM:621199, 2/5)
- TMEM63B: developmental and epileptic encephalopathy 118 (OMIM:621250, 14/14)
- AMFR: spastic paraplegia 89, autosomal recessive (OMIM:620379, 5/9)
- SPOUT1: neurodevelopmental disorder with poor growth, seizures, and brain abnormalities (OMIM:621154, 5/5)
- MOCS2 (molybdenum cofactor synthesis 2): sulfite oxidase deficiency due to molybdenum cofactor deficiency type B1 (OMIM:252160, 1/1)
- TBCK: hypotonia, infantile, with psychomotor retardation and characteristic facies 3 (OMIM:616900, 7/7)
- UNC13A: neurodevelopmental disorder with speech delay, movement abnormalities, and seizures (OMIM:621456, 2/11); neurodevelopmental disorder with hypotonia, epilepsy, and absent speech (OMIM:621455, 2/5)
- CLTC (clathrin heavy chain): intellectual developmental disorder, autosomal dominant 56 (OMIM:617854, 2/12)
- ECHS1: mitochondrial short-chain Enoyl-Coa hydratase 1 deficiency (OMIM:616277, 1/2)
- MINPP1: pontocerebellar hypoplasia, type 16 (OMIM:619527, 8/14)
- EXOSC8: Pontocerebellar hypoplasia type 1 (ORPHA:2254, occasional)
- CLCN3: neurodevelopmental disorder with hypotonia and brain abnormalities (OMIM:619512, 2/9); neurodevelopmental disorder with seizures and brain abnormalities (OMIM:619517, 2/2)
- ZNF526: Dentici-Novelli neurodevelopmental syndrome (OMIM:619877, 3/5)
- LIG3: mitochondrial DNA depletion syndrome 20 (mngie type) (OMIM:619780, 1/7)
- GTPBP1: neurodevelopmental disorder with characteristic facial and ectodermal features and tetraparesis 1 (OMIM:620888, 3/3)
- EIF4A2: neurodevelopmental disorder with hypotonia and speech delay, with or without seizures (OMIM:620455, 4/4)
- CHASERR: neurodevelopmental disorder with dysmorphic facies, absent speech and ambulation, and brain abnormalities (OMIM:621012, 3/3)
- CCDC47: trichohepatoneurodevelopmental syndrome (OMIM:618268, 2/4)
- PGBD5: neurodevelopmental disorder with seizures, hypotonia, and variable spasticity (OMIM:621482, 6/7)
- EXOSC3: Pontocerebellar hypoplasia type 1 (ORPHA:2254, occasional)
- RNU4-2: neurodevelopmental disorder with hypotonia, brain anomalies, distinctive facies, and absent language (OMIM:620851, 4/4)
- ITPR1: aniridia-cerebellar ataxia-intellectual disability syndrome (OMIM:206700, 1/4)
- DNAJB4: congenital myopathy 21 with early respiratory failure (OMIM:620326, 1/1)
- PRUNE1: PRUNE1-related neurological syndrome (ORPHA:544469, frequent)
- COPB2: osteoporosis, childhood- or juvenile-onset, with developmental delay (OMIM:619884, 2/6)
- RNF220: leukodystrophy, hypomyelinating, 23, with ataxia, deafness, liver dysfunction, and dilated cardiomyopathy (OMIM:619688, 9/9)
- H3-3A: Bryant-Li-Bhoj neurodevelopmental syndrome 1 (OMIM:619720, 1/32)
- BRF1: cerebellar-facial-dental syndrome (OMIM:616202, 4/6)
- GFM1: Hepatoencephalopathy due to combined oxidative phosphorylation defect type 1 (ORPHA:137681, occasional)
- FTH1: neurodegeneration with brain iron accumulation 9 (OMIM:620669, 5/5)
- NT5C2: hereditary spastic paraplegia 45 (OMIM:613162, 2/2)
- MED23: intellectual developmental disorder, autosomal recessive 18, with or without epilepsy (OMIM:614249, 1/2)
- MED27: neurodevelopmental disorder with spasticity, cataracts, and cerebellar hypoplasia (OMIM:619286, 2/14)
- HIVEP2: intellectual developmental disorder, autosomal dominant 43 (OMIM:616977, 1/3)
- CFAP20: retinitis pigmentosa 107 (OMIM:621587, 1/3)
- SLC32A1: developmental and epileptic encephalopathy 114 (OMIM:620774, 1/4)
- LMBRD2: developmental delay with variable neurologic and brain abnormalities (OMIM:619694, 6/9)
- ALDH6A1: methylmalonate semialdehyde dehydrogenase deficiency (OMIM:614105, 1/1)
- SYNJ1: developmental and epileptic encephalopathy, 53 (OMIM:617389, 1/7)
- AFG2A: microcephaly-intellectual disability-sensorineural hearing loss-epilepsy-abnormal muscle tone syndrome (OMIM:616577, 2/12)
- SMARCA2: blepharophimosis-impaired intellectual development syndrome (OMIM:619293, 1/14)
- DIAPH1: Progressive microcephaly-seizures-cortical blindness-developmental delay syndrome (ORPHA:477814, occasional)
- POLG2: mitochondrial DNA depletion syndrome 16 (hepatic type) (OMIM:618528, 1/1)
- H1-4: Rahman syndrome (OMIM:617537, 1/5)
- ATP1A3: developmental and epileptic encephalopathy 99 (OMIM:619606, 1/16)
- ATP6AP2: intellectual developmental disorder, X-linked, syndromic, Hedera type (OMIM:300423, 1/1)
- VRK1: Pontocerebellar hypoplasia type 1 (ORPHA:2254, occasional)
- CHD3: Snijders Blok-Campeau syndrome (OMIM:618205, 2/35)
- WWOX (WW domain containing oxidoreductase): developmental and epileptic encephalopathy, 28 (OMIM:616211, 17/25)
- RNU5B-1: neurodevelopmental disorder with seizures and joint laxity (OMIM:621302, 2/2)
- PI4KA: Gastrointestinal Defects and Immunodeficiency Syndrome 2 (OMIM:619708)
- TIAM1 (TIAM Rac1 associated GEF 1): neurodevelopmental disorder with language delay and seizures (OMIM:619908, 1/3)
- SLC25A46: Pontocerebellar hypoplasia type 1 (ORPHA:2254, occasional)
- MAP2K2: cardiofaciocutaneous syndrome 4 (OMIM:615280, 1/1)
- SNAPIN: neurodevelopmental disorder with structural brain abnormalities and craniofacial abnormalities (OMIM:621393, 1/1)
- GLB1: mucopolysaccharidosis type 4B (OMIM:253010, 2/9)
- ABHD16A: spastic paraplegia 86, autosomal recessive (OMIM:619735, 2/2)
- LRRC7: autosomal dominant intellectual developmental disorder 77 (OMIM:621415, 1/1)
- INPP4A (inositol polyphosphate-4-phosphatase type I A): neurodevelopmental disorder with growth impairment, quadriparesis, and poor or absent speech (OMIM:621354, 3/8)
- GNPTAB: mucolipidosis type II (OMIM:252500, 1/7)
- DNM1L: encephalopathy, lethal, due to defective mitochondrial peroxisomal fission 1 (OMIM:614388, 1/1)
- ASNS: congenital microcephaly - severe encephalopathy - progressive cerebral atrophy syndrome (OMIM:615574, 2/3)
- RAP1B: thrombocytopenia 11 with multiple congenital anomalies and dysmorphic facies (OMIM:620654, 1/1)
- CHKA: neurodevelopmental disorder with microcephaly, movement abnormalities, and seizures (OMIM:620023, 1/5)
- KCNT1: developmental and epileptic encephalopathy, 14 (OMIM:614959, 3/8)
- RAB11B: neurodevelopmental disorder with ataxic gait, absent speech, and decreased cortical white matter (OMIM:617807, 4/4)
- LGI1 (leucine rich glioma inactivated 1): developmental and epileptic encephalopathy 121 (OMIM:621475, 1/6)
- ALG2: congenital disorder of glycosylation, type Ii (OMIM:607906, 2/3)
- MAN2C1: congenital disorder of deglycosylation 2 (OMIM:619775, 1/5)
- ROBO1: neurooculorenal syndrome (OMIM:620305, 1/1)
- AP5Z1: hereditary spastic paraplegia 48 (OMIM:613647, 2/2)
- AGTPBP1: Pontocerebellar hypoplasia type 1 (ORPHA:2254, occasional)
- DHRSX: congenital disorder of glycosylation, type 1DD (OMIM:301133, 2/4)
- HID1: developmental and epileptic encephalopathy 105 with hypopituitarism (OMIM:619983, 6/7)
- MAU2: Cornelia de Lange syndrome 7 (OMIM:621570, 2/12)
- POGZ: intellectual disability-microcephaly-strabismus-behavioral abnormalities syndrome (OMIM:616364, 1/2)
- TUBG1: complex cortical dysplasia with other brain malformations 4 (OMIM:615412, 1/3)
- AHI1: Joubert syndrome 3 (OMIM:608629, 3/4)
- TEFM: combined oxidative phosphorylation deficiency 58 (OMIM:620451, 1/1)
- MYT1L: intellectual developmental disorder, autosomal dominant 39 (OMIM:616521, 1/9)

Genes in whose patients this phenotype was looked for and not seen (2):
- PPFIA3 (PPFI scaffold protein A3): PPFIA3-related neurodevelopmental disorder (OMIM:621122, 0/5)
- SPG11 : amyotrophic lateral sclerosis type 5 (OMIM:602099, 0/23)
